cholestasis
Xenopus tropicalis, Alliance of Genome Resources disease annotations

A bile duct disease that is characterized by where bile cannot flow from the liver to the duodenum.

Identifier: DOID:13580
Synonyms: bile duct obstruction; bile duct obstructions; bile occlusion; Biliary Stases; biliary stasis; cholestases
Parent terms: is a bile duct disease
Child terms with annotated genes: congenital bile acid synthesis defect (6); ARC syndrome (2); GRACILE syndrome (1); COACH syndrome (3); obstructive jaundice (28); biliary atresia (22); extrahepatic cholestasis (25); intrahepatic cholestasis (120)
Evidence codes: IEA electronic annotation

Associated genes (60):
- abcb11.2 (ATP binding cassette subfamily B member 11, gene 2): implicated via orthology, IEA based on Abcb11 (Rno)
- abcc2 (ATP binding cassette subfamily C member 2): implicated via orthology, IEA based on Abcc2 (Rno) | marker via orthology, IEA based on ABCC2 (Hsa)
- abcc3 (ATP binding cassette subfamily C member 3): marker via orthology, IEA based on Abcc3 (Rno)
- abcc4 (ATP binding cassette subfamily C member 4): marker via orthology, IEA based on Abcc4 (Rno)
- abcg5 (ATP binding cassette subfamily G member 5): marker via orthology, IEA based on Abcg5 (Rno)
- abcg8 (ATP binding cassette subfamily G member 8): marker via orthology, IEA based on Abcg8 (Rno)
- ace (angiotensin I converting enzyme): marker via orthology, IEA based on Ace (Rno)
- adamts13 (ADAM metallopeptidase with thrombospondin type 1 motif 13): marker via orthology, IEA based on Adamts13 (Rno)
- adh5 (alcohol dehydrogenase 5 (class III), chi polypeptide): marker via orthology, IEA based on Adh5 (Rno)
- alb (albumin): marker via orthology, IEA based on ALB (Hsa)
- aldh1l1 (aldehyde dehydrogenase 1 family member L1): marker via orthology, IEA based on Aldh1l1 (Rno)
- apoe (apolipoprotein E): marker via orthology, IEA based on APOE (Hsa)
- arg1 (arginase 1): marker via orthology, IEA based on Arg1 (Rno)
- bmal1 (basic helix-loop-helix ARNT like 1): marker via orthology, IEA based on Bmal1 (Rno)
- cat (catalase, gene 1): implicated via orthology, IEA based on Cat (Rno)
- cat.2 (catalase, gene 2): implicated via orthology, IEA based on Cat (Rno)
- cat.3 (catalase, gene 3): implicated via orthology, IEA based on Cat (Rno)
- cd14 (CD14 molecule): marker via orthology, IEA based on Cd14 (Rno)
- cd44 (CD44 molecule (IN blood group)): marker via orthology, IEA based on Cd44 (Rno)
- cftr (cystic fibrosis transmembrane conductance regulator): marker via orthology, IEA based on Cftr (Rno)
- clock (clock circadian regulator): marker via orthology, IEA based on Clock (Rno)
- col1a1 (collagen, type I, alpha 1): marker via orthology, IEA based on Col1a1 (Rno)
- cp (ceruloplasmin (ferroxidase)): marker via orthology, IEA based on CP (Hsa)
- cxcl10 (C-X-C motif chemokine ligand 10): marker via orthology, IEA based on CXCL10 (Hsa)
- cxcl9 (C-X-C motif chemokine ligand 9): marker via orthology, IEA based on CXCL10 (Hsa)
- cyp3a4 (cytochrome P450 family 3 subfamily A member 4, gene 1): marker via orthology, IEA based on Cyp3a2 (Rno), Cyp3a23-3a1 (Rno)
- cyp3a4.2 (cytochrome P450 family 3 subfamily A member 4, gene 2): marker via orthology, IEA based on Cyp3a2 (Rno), Cyp3a23-3a1 (Rno)
- cyp3a5 (cytochrome P450 family 3 subfamily A member 5): marker via orthology, IEA based on Cyp3a2 (Rno), Cyp3a23-3a1 (Rno)
- cyp7a1 (cytochrome P450 family 7 subfamily A member 1): marker via orthology, IEA based on Cyp7a1 (Rno)
- eng (endoglin): marker via orthology, IEA based on Eng (Rno)
- g6pd (glucose-6-phosphate dehydrogenase): marker via orthology, IEA based on G6pd (Rno)
- gstm1 (glutathione S-transferase mu 1): implicated via orthology, IEA based on Gstm1 (Rno)
- igf1 (insulin like growth factor 1): marker via orthology, IEA based on Igf1 (Rno)
- lamp2 (lysosomal-associated membrane protein 2): implicated via orthology, IEA based on Lamp2 (Rno)
- LOC100487054 (cytochrome P450 3A29): marker via orthology, IEA based on Cyp3a2 (Rno), Cyp3a23-3a1 (Rno)
- LOC100487846 (cytochrome P450 3A8): marker via orthology, IEA based on Cyp3a2 (Rno), Cyp3a23-3a1 (Rno)
- LOC100490385 (glutathione S-transferase P 1): marker via orthology, IEA based on Gstp1 (Rno)
- LOC100495198 (amine oxidase [flavin-containing] A): marker via orthology, IEA based on Maob (Rno)
- LOC101730710 (glutathione S-transferase P 1): marker via orthology, IEA based on Gstp1 (Rno)
- maob (monoamine oxidase B): marker via orthology, IEA based on Maob (Rno)
- mmp2 (matrix metallopeptidase 2): marker via orthology, IEA based on Mmp2 (Rno)
- nos3 (nitric oxide synthase 3): marker via orthology, IEA based on Nos3 (Rno)
- nqo1 (NAD(P)H dehydrogenase, quinone 1): marker via orthology, IEA based on Nqo1 (Rno)
- nr1h4 (nuclear receptor subfamily 1 group H member 4): marker via orthology, IEA based on Nr1h4 (Rno)
- nr1i2 (nuclear receptor subfamily 1 group I member 2): marker via orthology, IEA based on Nr1i2 (Rno)
- nr1i3 (nuclear receptor subfamily 1 group I member 3): marker via orthology, IEA based on Nr1i3 (Rno)
- otc (ornithine transcarbamylase): marker via orthology, IEA based on Otc (Rno)
- pdgfb (platelet derived growth factor subunit B): marker via orthology, IEA based on Pdgfb (Rno)
- prkaa1 (protein kinase, AMP-activated, alpha 1 catalytic subunit): marker via orthology, IEA based on Prkaa1 (Rno)
- pygm (phosphorylase, glycogen, muscle): implicated via orthology, IEA based on Pygm (Rno)
- slc10a1 (solute carrier family 10 (sodium/bile acid cotransporter), member 1): marker via orthology, IEA based on Slc10a1 (Rno)
- slco1a2 (solute carrier organic anion transporter family member 1A2): marker via orthology, IEA based on Slco1a4 (Rno)
- slco1b3 (solute carrier organic anion transporter family member 1B3): marker via orthology, IEA based on Slco1b2 (Rno)
- timp1 (TIMP metallopeptidase inhibitor 1): marker via orthology, IEA based on Timp1 (Rno)
- tjp1 (tight junction protein 1): marker via orthology, IEA based on Tjp1 (Rno)
- unc45a (unc-45 myosin chaperone A): implicated via orthology, IEA based on UNC45A (Hsa)
- utp4 (UTP4 small subunit processome component): implicated via orthology, IEA based on UTP4 (Hsa)
- vps18 (VPS18, CORVET/HOPS core subunit): implicated via orthology, IEA based on vps18 (Dre)
- vps33b (vacuolar protein sorting 33 homolog B): implicated via orthology, IEA based on VPS33B (Hsa)
- xdh (xanthine dehydrogenase): marker via orthology, IEA based on Xdh (Rno)

Further genes annotated to more specific terms (176):
il10, LOC100494747, sox17a, ucp2, slc4a10, tm7sf2, msn, mas1l, oprm1, il12rb1, slc25a18, cyp27a1.3, pde5a, ccl5, hdac3, tnf, alpi.2, LOC100498223, lbr, bcs1l, pten, mas1, mmp9.2, spint1, slco1c1,
irf5, krt18, mhc2-daa, slc4a1, rhoc, hsd3b7, dag1, LOC100491547, hamp, cc2d2a, muc2, atp8b1, akr1d1, il6, rpgrip1l, ltc4s.2, cxcl8a.2, atp10a, mmp13l, LOC105946938, gpt, hmox1, gjb1, tgfb1, alpl,
cxcl8a, entpd2, cd68, jag1, usp53, slc25a13, il10ra, ca2, nup62, cdkn1a, dlk1, slc4a7, epb42, pdgfrb, vipas39, cyp7b1, ppargc1a, cxcl2, sox17b, ace2, ctla4, sox17b.2, vdr, LOC100496716, cxcl8b.2,
zfyve19, tmem67, cyp27a1, ggt1, il18, sod2, notch2, tjp2, cfhr5, cyp8b1, entpd1, nos2, slc4a9, LOC100498375, pskh1, amacr, lgals1, cfh, LOC100497756, gli2, adm, ccn2, map3k14, vegfb, ifng,
agt, il1b, slc4a4, hnf1a, slc4a8, sema7a, bpi5, sptb, LOC100485197, abca1, tlr9, LOC100485405, dnase1l2, lgals1.4, jak2, ca1, stat4, slc22a2, add2, abcd3, myo5b, fas, cpeb1, slc4a2, shh,
cyp27a1.2, zc3h12a, crh, slc4a5, LOC100485356, LOC100489735, LOC100494743, ren, gch1, nfe2l2, LOC100490280, adipoq, ptn, lgals1.2, aqp4, slc4a3, LOC100494903, crh.2, hmgb1, pcna, slc4a11, rela, nr0b2, bpi, lepr,
nr3c1, hhip, acox2, bpil, setd7, ltc4s, vegfa, spint2, alpi, gjb2, cpeb4, rps6kb1, rock2, lep, slc25a12, LOC100491214, ank1, rhoa.2, foxp3, add3, cyp8b1.2, LOC100492329, LOC101734132, LOC100487834, lgals1.3,
slc51a
